Disease: autosomal dominant brain small vessel disease 2A
Species: Homo sapiens
Database: Alliance of Genome Resources disease annotations
Description: A brain small vessel disease characterized by variable neurologic impairment resulting from disturbed vascular supply that leads to cerebral degeneration that has material basis in heterozygous mutation in COL4A2 on chromosome 13q34.
Identifier: DOID:0112314
Synonyms: BSVD2; Gould syndrome 2; POREN2; porencephaly 2
Parent terms: is a autosomal dominant disease; is a porencephaly; is a brain small vessel disease
Evidence codes: IAGP association of genotype and phenotype

Associated genes (1):
- COL4A2 (collagen type IV alpha 2 chain): implicated, IAGP
